Compound: UNC9975
Species: Homo sapiens
Database: Probes & Drugs

Targets (9):
- DRD1 (dopamine receptor D1): biochemical pActivity 5.98
- DRD2 (dopamine receptor D2): biased agonist; biochemical pActivity 8.78; cellular pActivity 8.64
- DRD3 (dopamine receptor D3): biochemical pActivity 7.96
- DRD4 (dopamine receptor D4): biochemical pActivity 6.75
- DRD5 (dopamine receptor D5): biochemical pActivity 6.29
- HTR1A (5-hydroxytryptamine receptor 1A): biochemical pActivity 6.64
- HTR2A (5-hydroxytryptamine receptor 2A): biochemical pActivity 8.13
- HTR2B (5-hydroxytryptamine receptor 2B): biochemical pActivity 8.96
- HTR2C (5-hydroxytryptamine receptor 2C): biochemical pActivity 7.0
